Gamma (PP) Cells
Homo sapiens, Enrichr library PanglaoDB Augmented 2021

Set type: marker genes of a cell type
Resource: https://panglaodb.se/

Genes (128):
ABCC8, ABCC9, ADCYAP1, ADGRA1, ADGRL2, AGT, ANK2, APOBEC2, AQP3, AQP4, ARX, ASXL3, ATP1B1, ATP9A, CADPS2, CARTPT, CFAP90, CFC1, CHN2, CMTM8, CNTN1, CNTN3, CNTN4, CPE, CSRNP3,
CXXC4, DUSP26, EGR3, ENTPD2, ERBB4, ESRRG, ETV1, FAM13C, FAM149A, FGB, FGF12, FGF14, FLRT3, FRZB, FXYD2, GAREM1, GPC5-AS1, GRIA2, GUCY1A2, HMGCLL1, ID4, IGFBP5, ISL1, KALRN, LIFR,
LIMCH1, LMO3, LONRF2, MAGI1, MAOB, MAP2, MAP6, MAPK10, MAPK4, MEIS1, NEUROD1, NFASC, NFIB, NME5, NOL4, NOVA1, NRXN1, NTRK2, PAK5, PAX6, PBX1, PCDH17, PCDH19, PCDH20, PCDHAC2,
PCDHB4, PCLO, PCP4, PDZRN4, PHYHIPL, PLCXD3, PLEKHA6, PLPPR1, PLPPR4, PPARGC1A, PPFIA2, PPP1R9A, PPY, PPY2P, PROX1, PTGFR, PTPRD, PTPRT, PXK, RAPGEF4, RCAN2, RGS7BP, RIIAD1, RIMBP2, RNF180,
SCGB2A1, SCGN, SEMA3E, SEMA6D, SERTM1, SHC2, SHISA6, SLC6A1, SLITRK6, SNAP25, SNAP91, SORBS2, SOWAHA, SPARCL1, SST, ST8SIA3, STMN2, STOX2, SYBU, SYT13, SYT4, SYT7, THSD7A, TMEM196, TOX3,
TRIM2, UNC5C, ZNF503
